PD232022
Homo sapiens, Probes & Drugs

Targets (12):
- ALDH1A1 (aldehyde dehydrogenase 1 family member A1): biochemical pActivity 4.6
- FFP: biochemical pActivity 4.7
- HPGD (15-hydroxyprostaglandin dehydrogenase): biochemical pActivity 5.5
- HTT (huntingtin): biochemical pActivity 5.45
- KDM4E (lysine demethylase 4E): biochemical pActivity 5.55
- MAPT (microtubule associated protein tau): biochemical pActivity 5.0
- NFKB1 (nuclear factor kappa B subunit 1): biochemical pActivity 4.96
- NFKB2 (nuclear factor kappa B subunit 2): biochemical pActivity 4.96
- NPC1 (NPC intracellular cholesterol transporter 1): biochemical pActivity 5.85
- RAB9A (RAB9A, member RAS oncogene family): biochemical pActivity 5.6
- RELA (RELA proto-oncogene, NF-kB subunit): biochemical pActivity 4.96
- USP2 (ubiquitin specific peptidase 2): biochemical pActivity 4.55
